Organism: Drosophila melanogaster
Source: Gene Ontology annotations
Aspect: molecular function
Evidence codes: ISS sequence or structural similarity

Genes annotated directly (1):
- Aptx (aprataxin): enables, ISS

GO term: DNA-3'-diphospho-5'-guanosine diphosphatase activity
Catalysis of the reaction: a 3'-end 2'-deoxyribonucleotide-3'-diphospho-5'-guanosine-DNA + H2O = a 3'-end 2'-deoxyribonucleotide 3'-phosphate-DNA + GMP + 2 H+.
Identifier: GO:0120108
Synonyms: DNA-3'pp5'G guanylate hydrolase
Parent terms: is a pyrophosphatase activity
